# SOGA1

Organism: Homo sapiens
Source: miEAA, miRTarBase mature

microRNAs (4):
hsa-miR-100-5p hsa-miR-92b-3p hsa-miR-22-3p hsa-miR-19b-3p
